negative regulation of G0 to G1 transition
Mus musculus, Gene Ontology annotations

A cell cycle process that stops, prevents, or reduces the rate or extent of the transition from the G0 quiescent state to the G1 phase.

Identifier: GO:0070317
Synonyms: maintenance of cell cycle quiescence; maintenance of cell quiescence; maintenance of G0 arrest; maintenance of G0 phase
Parent terms: is a negative regulation of cell cycle process; is a regulation of G0 to G1 transition
Regulates: negatively regulates G0 to G1 transition
Aspect: biological process
Evidence codes: IDA direct assay; IEA electronic annotation; ISO sequence orthology; ISS sequence or structural similarity

Genes annotated directly (4):
- Dab2ip (disabled 2 interacting protein): involved in, ISS; IEA; ISO
- Foxo4 (forkhead box O4): involved in, ISS; IEA; ISO
- Ppp2r5b (protein phosphatase 2, regulatory subunit B', beta): acts upstream of or within, ISO PMID:19029245
- Znhit1 (zinc finger, HIT domain containing 1): acts upstream of or within, IDA PMID:19501046
